Disease: Platelet-Type Bleeding Disorder 13
Species: Rattus norvegicus
Database: Rat Genome Database disease ontology annotations
Identifier: DOID:9005302
Synonyms: BDPLT13; Bleeding Disorder due to Defective Thromboxane A2 Receptor; IMPAIRED THROMBOXANE A2 AGONIST-INDUCED PLATELET AGGREGATION; TBXA2R-RELATED CONDITION
Parent terms: is a blood platelet disease; is a Hemorrhage
Evidence codes: ISO sequence orthology

Genes annotated directly (2):
- Abcg5 (ATP binding cassette subfamily G member 5): ISO from ClinVar PMID:32581362
- Tbxa2r (thromboxane A2 receptor): ISO from CTD; ISO from ClinVar PMID:25741868; ISO PMID:9835625 | susceptibility, ISO from OMIM
